# Hypertensive Nephropathy

Organism: Homo sapiens
Source: Harmonizome dataset DisGeNET Gene-Disease Associations
Set type: disease
Association: gene-disease associations curated from genetic association studies
Measurement: genetic association by data aggregation from genome-wide association and other genetic association studies

Genes (52):
- ACE (angiotensin I converting enzyme)
- ACE2 (angiotensin converting enzyme 2)
- ACTN4 (actinin alpha 4)
- AGT (angiotensinogen)
- AGTR1 (angiotensin II receptor type 1)
- ALB (albumin)
- ANGPT2 (angiopoietin 2)
- APOL1 (apolipoprotein L1)
- B2M (beta-2-microglobulin)
- BASP1 (brain abundant membrane attached signal protein 1)
- BRD4 (bromodomain containing 4)
- C3 (complement C3)
- CD40 (CD40 molecule)
- CFL1 (cofilin 1)
- CHGA (chromogranin A)
- COL1A1 (collagen type I alpha 1 chain)
- COL4A3 (collagen type IV alpha 3 chain)
- COL4A4 (collagen type IV alpha 4 chain)
- CYP3A4 (cytochrome P450 family 3 subfamily A member 4)
- CYP3A5 (cytochrome P450 family 3 subfamily A member 5)
- CYP4A11 (cytochrome P450 family 4 subfamily A member 11)
- DNER (delta/notch like EGF repeat containing)
- ELAVL2 (ELAV like RNA binding protein 2)
- EPAS1 (endothelial PAS domain protein 1)
- FHL2 (four and a half LIM domains 2)
- HAVCR1 (hepatitis A virus cellular receptor 1)
- HP (haptoglobin)
- INF2 (inverted formin 2)
- KLF15 (KLF transcription factor 15)
- KLF6 (KLF transcription factor 6)
- NPHS2 (NPHS2 stomatin family member, podocin)
- NR4A1 (nuclear receptor subfamily 4 group A member 1)
- NT5E (5'-nucleotidase ecto)
- POSTN (periostin)
- PPARA (peroxisome proliferator activated receptor alpha)
- RAC1 (Rac family small GTPase 1)
- RAG1 (recombination activating 1)
- RARRES2 (retinoic acid receptor responder 2)
- REN (renin)
- SHC1 (SHC adaptor protein 1)
- SIRT3 (sirtuin 3)
- SLC3A1 (solute carrier family 3 member 1)
- SLC5A2 (solute carrier family 5 member 2)
- SMAD3 (SMAD family member 3)
- SMAD7 (SMAD family member 7)
- SMURF2 (SMAD specific E3 ubiquitin protein ligase 2)
- SYNPO (synaptopodin)
- TLR4 (toll like receptor 4)
- TNF (tumor necrosis factor)
- UMOD (uromodulin)
- VEGFA (vascular endothelial growth factor A)
- VPS51 (VPS51 subunit of GARP complex)

Link: https://www.disgenet.org/browser/0/1/0/C0848548
